BIOCARTA_CSK_PATHWAY
Homo sapiens, MSigDB 2026.2.Hs, BioCarta pathways

Activation of Csk by cAMP-dependent Protein Kinase Inhibits Signaling through the T Cell Receptor. Interaction of T cell receptor with specific antigen in the context of MHC II activates a signal transduction pathway that leads to T cell activation. In the T cell receptor signaling pathway, the src family kinases Lck and Fyn are activated to phosphorylate proteins in the T cell receptor complex which recruit and activate the ZAP70 kinase. The activation of ZAP70 phosphorylates downstream targets that activate MAP kinase pathways and cause T cell activation. The CD45 phosphorylase also plays a role in T cell receptor signaling, dephosphorylated Lck and Fyn to activate them. Other factors modulate T cell receptor activation. Csk (COOH-terminal Srk kinase) phosphorylates Lck and deactivates it, opposing the action of CD45. The phosphorylation of Lck by Csk inhibits T cell receptor signaling and inhibits T cell activation. Csk activity is regulated in T cells by PKA, the cAMP-dependent protein kinase activated by the second messenger cAMP. The activity of Csk also appears to depend on other factors such as CBP, which recruits Csk to the plasma membrane in lipid rafts where other signaling factors such the T cell receptor complex are localized. CBP also directly activates Csk.

Members (22):
HLA-DRA, HLA-DRB5, LCK, PRKACG, CSK, PRKAR2B, CD4, CREBBP, PRKAR1A, HLA-DRB3, PTPRC, PRKAR1B, CD3E, HLA-DRB1, ZAP70, CD247, ADCY1, PRKACB, PRKAR2A, CD3D, HLA-DRB4, CD3G
